Organism: Bos taurus
Source: Gene Ontology annotations
Aspect: biological process
Evidence codes: IEA electronic annotation

Genes annotated directly (1):
- FNTB (farnesyltransferase, CAAX box, beta): involved in, IEA

Further genes annotated to more specific terms (5):
- FNTA (farnesyltransferase, CAAX box, subunit alpha)
- PGGT1B (protein geranylgeranyltransferase type I subunit beta)
- PLPP6 (phospholipid phosphatase 6)
- RABGGTA (Rab geranylgeranyltransferase subunit alpha)
- RABGGTB (Rab geranylgeranyltransferase subunit beta)

GO term: prenylation
The covalent attachment of a prenyl group to a molecule; geranyl, farnesyl, or geranylgeranyl groups may be added.
Identifier: GO:0097354
Parent terms: is a metabolic process
Child terms with annotated genes: protein prenylation (6)
